Organism: Homo sapiens
Source: Harmonizome dataset PFOCR Pathway Figure Associations 2023
Set type: pathway

Genes (15):
- UBE2D2 (ubiquitin conjugating enzyme E2 D2)
- STAT1 (signal transducer and activator of transcription 1)
- TRAF6 (TNF receptor associated factor 6)
- TAB2 (TGF-beta activated kinase 1 (MAP3K7) binding protein 2)
- IRF3 (interferon regulatory factor 3)
- SIAH2 (siah E3 ubiquitin protein ligase 2)
- TCF7L2 (transcription factor 7 like 2)
- JAK1 (Janus kinase 1)
- LYN (LYN proto-oncogene, Src family tyrosine kinase)
- CD86 (CD86 molecule)
- MAPK3 (mitogen-activated protein kinase 3)
- FGFR1 (fibroblast growth factor receptor 1)
- WARS1 (tryptophanyl-tRNA synthetase 1)
- TCF4 (transcription factor 4)
- USP18 (ubiquitin specific peptidase 18)

Gene set: PMC2175514__F9
Protein regulatory network indicates importance of ISGylation pathway in TLR7-mediated activation of pDC (Pathway Figure Optical Character Recognition, )
Study: PMC2175514
Link: https://pfocr.wikipathways.org/figures/PMC2175514__F9.html
